Set: sodium ion binding
Species: Homo sapiens
Database: Harmonizome dataset GO Molecular Function Annotations 2023
Description: Interacting selectively and non-covalently with sodium ions (Na+). (Gene Ontology, GO_0031402)
Link: http://amigo.geneontology.org/amigo/term/GO:0031402
Set type: molecular function
Association: gene-molecular function associations from curated gene annotations
Measurement: association by literature curation

Genes (7):
SLC6A4, PDXK, ATP1A2, ATP1A1, CAPN3, SLC34A2, TDG
